Organism: Mus musculus
Source: miEAA, miRBase Seed family mature

microRNAs (1):
mmu-miR-7661-5p

microRNA set: AGAAAGA
